# ZNF446 (zinc finger protein 446)

Organism: Homo sapiens
Source: ChEA3 tissue library, prostate
Content: genes co-expressed with the factor in samples of this tissue

Co-expressed genes (300):
PTOV1, ZNF324, BRF1, AC005077.14, FCSK, TBC1D10A, RP1-47A17.1, HMG20B, ZNF444, CABIN1, EPN1, CNOT12, ELL, ARVCF, SUN2, PIGQ, CORO1B, SPTBN2, E4F1, NPDC1, HSF4, VPS37C, NECAB3, CYBC1, SLC25A42,
RABEP2, TMEM184A, RAB40C, FBXO31, TUBGCP6, USP20, BRAT1, TOM1L2, GRK2, SGSM3, GGA1, MAU2, UPF1, COQ8B, SH3GLB2, RP11-5A19.5, PICK1, RUSF1, SLC38A10, HPN, MZF1, TSC2, MGRN1, PPP6R2, KDM6B,
ASPSCR1, TOM1, IFT27, ACTL10, TAB1, TECPR1, TPRN, SGSH, CSNK1D, GPT, FAAP100, SPHK2, RANBP3, INO80E, SLC26A1, TBC1D17, DENND6B, FBXL8, HEXIM2, KDM4B, SNRNP70, RAI1, AKT2, NOL3, HDAC10,
WDR90, ZNF575, DRC4, ROGDI, RAB11FIP3, ARHGAP33, VPS9D1, DBNL, CCDC85C, P4HTM, CAMSAP3, TCF25, DPH1, ARFIP2, ERBB2, RAB17, KLHDC4, ZNF316, LRP3, PNKP, SCAP, ULK1, PLA2G6, COPE, SBF1,
KLHL25, PPP1R12C, PFKL, TMEM25, RHBDD3, PLXNB3, TBC1D16, GTF3C1, PLXNB2, VPS4A, TLE3, PRR5, OSBPL5, ZNF213, OGFOD3, STK11, HID1, PRR12, ENTPD6, RTEL1-TNFRSF6B, SPTBN4, POLR3E, SLC16A8, CTBP1, PNPLA7,
PPIL2, PKD1P1, EEPD1, GAK, POLL, ELMO3, LCN12, UBALD1, FZR1, BTBD2, LRCH4, TTC38, RP5-827A12.2, MROH5, TBC1D9B, PKD1, ZNF653, PIEZO1, IRF3, MAN2C1, DRG2, ULK3, LRSAM1, GPSM1, PAOX,
FKBP8, TBCD, SLC26A11, TRAF4, TSNARE1, CARNS1, SEPTIN5, ESRP2, KLHL22, PSKH1, TMC4, CYP2D6, GRAMD4, CUL9, IFT140, CCDC57, GOLGA2P4, PHRF1, ANAPC2, PHETA1, ZNF335, LMF1, SHANK3, CC2D1A, KDM5C,
XAB2, KMT2B, PIP5K1C, DNM2, MAP3K11, SIN3B, SCAMP4, AP1G2, ENKD1, CERS4, FAM3A, PWWP2B, ZNF324B, GLB1L2, RNF215, MAPK8IP3, MAST3, TAFAZZIN, DYRK1B, LRRC45, DUS1L, TNRC18, NPTXR, TBC1D10C, IDUA,
SYVN1, RHOT2, BAIAP2, KLHL26, PI4KA, TMC6, EME2, ZC3H7B, BCAR1, RP11-958N24.1, SEC16A, SGSM2, SARM1, PSD4, SBNO2, FAM131A, SPDEF, TAOK2, ATN1, DTX2P1, NMRAL1, LHPP, GALNS, BAHCC1, TRPM4,
MTHFSD, MIDN, TSPOAP1, PMM1, ZBTB42, FOXP4, MNT, SPRN, AKT1, DGKQ, ZACN, STXBP2, ATP13A1, SRPK3, SIRT2, NHERF2, MYL5, SSBP4, ZXDC, ACBD4, ENGASE, PTPRS, ZDHHC1, ABCB8, TTYH3,
METTL27, PACS2, EXD3, FBRSL1, HAGH, SNTA1, DECR2, GIGYF1, NAPA, CFAP410, SHROOM2, CIRBP, CHD3, ZNF76, CAPN15, CD81, GGT7, WDR24, SLC7A8, WWP2, CCDC9, EXOC7, FLYWCH1, SLC38A9, DOCK6,
SPPL2B, EVI5L, PHF2, PLPPR2, NISCH, FAM234A, DPH7, CANT1, PROB1, SPATA2L, ASPG, SIGIRR, PRR36, AMDHD2, ACADVL, SLC34A3, DOT1L, DGCR2, FIZ1, PPP2R1A, CCDC22, INPPL1, GTPBP1, IRF2BP1, TOP3B
